Organism: Homo sapiens
Source: GenCC gene-disease validity submissions

Genes (4):
- POLR1B (RNA polymerase I subunit B): supportive (autosomal dominant, Orphanet) PMID:25790162
- POLR1C (RNA polymerase I and III subunit C): supportive (autosomal dominant, Orphanet) PMID:20301704
- POLR1D (RNA polymerase I and III subunit D): limited (autosomal recessive, Ambry Genetics); supportive (autosomal dominant, Orphanet) PMID:20301704
- TCOF1 (treacle ribosome biogenesis factor 1): definitive (autosomal dominant, ClinGen) PMID:8894686 PMID:20003452; supportive (autosomal dominant, Orphanet) PMID:20301704

Disease: Treacher-Collins syndrome
Identifier: MONDO:0002457
